Organism: Homo sapiens
Source: DISEASES (Jensen lab), knowledge channel; confidence from 1 to 5

Genes annotated directly (1):
- IGHMBP2 (immunoglobulin mu DNA binding protein 2): confidence 5, MedlinePlus

Term: autosomal recessive distal hereditary motor neuronopathy 1
A spinal muscular atrophy characterized by autosomal recessive inheritance of severe respiratory distress resulting from diaphragmatic paralysis that predominantly involves the upper limbs and distal muscles that has material basis in homozygous or compound heterozygous mutation in the IGHMBP2 gene on chromosome 11q13.
Identifier: DOID:0111064
Synonyms: autosomal recessive distal spinal muscular atrophy 1; autosomal recessive spinal muscular atrophy with respiratory distress; DHMN6; diaphragmatic spinal muscular atrophy; distal hereditary motor neuronopathy, autosomal recessive 1; distal hereditary motor neuronopathy, Harding type VI
Parent terms: is a autosomal recessive distal hereditary motor neuronopathy; is a newborn respiratory distress syndrome
